Disease: Intrauterine retardation
Species: Homo sapiens
Database: DisGeNET, all sources
UMLS: C1386048
Class: Pathologic Function

Score 0.1 to 0.3 (41):
ABL1, ABCD1, CLCNKB, CTNNB1, DARS1, DHCR7, DYRK1A, GALC, GNAS, GRIN2B, HNRNPK, KCNMA1, KMT2A, ALDH18A1, SCN4A, SOX4, TULP1, TRIP12, EFTUD2, CUL7, POMT1, CLASP1, NIPBL, COG4, GMNN,
OTUD6B, PRMT7, MAGEL2, QRICH1, PHIP, PNPO, CHD7, HDAC8, ALG1, IFIH1, DYNC2H1, KLC4, COG7, ASXL1, RNU4ATAC, KCNMA1-AS1
